sulpiride CTD 00006818
Homo sapiens, Enrichr library DSigDB

Set type: genes related to a drug: targets, kinase assay hits, perturbation signatures and literature links
Resource: http://tanlab.ucdenver.edu/DSigDB/DSigDBv1.0/

Genes (14):
CYP2C19, SLC6A3, DRD3, CYP2C9, INS, KCNH1, CYP2D6, CYP3A4, KCNH2, CA3, CA2, PRL, DRD2, CYP1A2
